Organism: Homo sapiens
Source: Harmonizome dataset HPO Gene-Disease Associations
Set type: phenotype
Association: gene-phenotype associations by mapping disease genes to disease phenotypes
Measurement: association by data aggregation

Genes (142):
- MGAT2 (alpha-1,6-mannosyl-glycoprotein 2-beta-N-acetylglucosaminyltransferase)
- CD79A (CD79a molecule)
- KRT6B (keratin 6B)
- KRT5 (keratin 5)
- OFD1 (OFD1 centriole and centriolar satellite protein)
- GJB3 (gap junction protein beta 3)
- BRAF (B-Raf proto-oncogene, serine/threonine kinase)
- EIF2AK4 (eukaryotic translation initiation factor 2 alpha kinase 4)
- DHCR7 (7-dehydrocholesterol reductase)
- MEN1 (menin 1)
- PIK3R1 (phosphoinositide-3-kinase regulatory subunit 1)
- TNFRSF10B (TNF receptor superfamily member 10b)
- KRT9 (keratin 9)
- IKBKG (inhibitor of nuclear factor kappa B kinase regulatory subunit gamma)
- HOXD13 (homeobox D13)
- PRKAR1A (protein kinase cAMP-dependent type I regulatory subunit alpha)
- TERC (telomerase RNA component)
- MITF (melanocyte inducing transcription factor)
- MSH6 (mutS homolog 6)
- PTH1R (parathyroid hormone 1 receptor)
- KRAS (KRas proto-oncogene, GTPase)
- RASA1 (RAS p21 protein activator 1)
- BLNK (B cell linker)
- MDM2 (MDM2 proto-oncogene)
- GJB4 (gap junction protein beta 4)
- HRAS (HRas proto-oncogene, GTPase)
- MTM1 (myotubularin 1)
- TP53 (tumor protein p53)
- ASXL1 (ASXL transcriptional regulator 1)
- DPM1 (dolichyl-phosphate mannosyltransferase subunit 1, catalytic)
- KRT1 (keratin 1)
- PIK3CA (phosphatidylinositol-4,5-bisphosphate 3-kinase catalytic subunit alpha)
- NOTCH1 (notch receptor 1)
- ALX3 (ALX homeobox 3)
- VHL (von Hippel-Lindau tumor suppressor)
- POLH (DNA polymerase eta)
- COL5A2 (collagen type V alpha 2 chain)
- SPRED1 (sprouty related EVH1 domain containing 1)
- BLM (BLM RecQ like helicase)
- RECQL4 (RecQ like helicase 4)
- WRAP53 (WD repeat containing antisense to TP53)
- WNT10A (Wnt family member 10A)
- FH (fumarate hydratase)
- ERCC3 (ERCC excision repair 3, TFIIH core complex helicase subunit)
- NF2 (NF2, moesin-ezrin-radixin like (MERLIN) tumor suppressor)
- PLCD1 (phospholipase C delta 1)
- NF1 (neurofibromin 1)
- MLH1 (mutL homolog 1)
- MMP1 (matrix metallopeptidase 1)
- GNAQ (G protein subunit alpha q)
- MVK (mevalonate kinase)
- KIF1B (kinesin family member 1B)
- TYR (tyrosinase)
- GJB2 (gap junction protein beta 2)
- FERMT1 (FERM domain containing kindlin 1)
- KRT14 (keratin 14)
- DDB2 (damage specific DNA binding protein 2)
- MC1R (melanocortin 1 receptor)
- CTNNB1 (catenin beta 1)
- GNPTAB (N-acetylglucosamine-1-phosphate transferase subunits alpha and beta)
- DOCK8 (dedicator of cytokinesis 8)
- GJB6 (gap junction protein beta 6)
- IGHM (immunoglobulin heavy constant mu)
- CDKN2A (cyclin dependent kinase inhibitor 2A)
- CTSA (cathepsin A)
- MAMLD1 (mastermind like domain containing 1)
- GPR143 (G protein-coupled receptor 143)
- COL1A1 (collagen type I alpha 1 chain)
- SETBP1 (SET binding protein 1)
- TRPV3 (transient receptor potential cation channel subfamily V member 3)
- KDR (kinase insert domain receptor)
- KIT (KIT proto-oncogene, receptor tyrosine kinase)
- MSH2 (mutS homolog 2)
- PTEN (phosphatase and tensin homolog)
- DKC1 (dyskerin pseudouridine synthase 1)
- PTCH1 (patched 1)
- ACVRL1 (activin A receptor like type 1)
- RMRP (RNA component of mitochondrial RNA processing endoribonuclease)
- CTSC (cathepsin C)
- PTCH2 (patched 2)
- SDHB (succinate dehydrogenase complex iron sulfur subunit B)
- FLT4 (fms related receptor tyrosine kinase 4)
- SRD5A3 (steroid 5 alpha-reductase 3)
- CD79B (CD79b molecule)
- IDH2 (isocitrate dehydrogenase (NADP(+)) 2)
- PDGFRA (platelet derived growth factor receptor alpha)
- SDHD (succinate dehydrogenase complex subunit D)
- LRRC8A (leucine rich repeat containing 8 VRAC subunit A)
- GLI3 (GLI family zinc finger 3)
- SEC23A (SEC23 homolog A, COPII component)
- OCRL (OCRL inositol polyphosphate-5-phosphatase)
- GPC6 (glypican 6)
- WRN (WRN RecQ like helicase)
- KRT6A (keratin 6A)
- PDGFB (platelet derived growth factor subunit B)
- IGLL1 (immunoglobulin lambda like polypeptide 1)
- ESCO2 (establishment of sister chromatid cohesion N-acetyltransferase 2)
- SNAI2 (snail family transcriptional repressor 2)
- AKT1 (AKT serine/threonine kinase 1)
- ING1 (inhibitor of growth family member 1)
- XPC (XPC complex subunit, DNA damage recognition and repair factor)
- GDF2 (growth differentiation factor 2)
- COL5A1 (collagen type V alpha 1 chain)
- SLC45A2 (solute carrier family 45 member 2)
- KLLN (killin, p53 regulated DNA replication inhibitor)
- SDHC (succinate dehydrogenase complex subunit C)
- CXCR4 (C-X-C motif chemokine receptor 4)
- TSC1 (TSC complex subunit 1)
- TMC8 (transmembrane channel like 8)
- SLX4 (SLX4 structure-specific endonuclease subunit)
- CYLD (CYLD lysine 63 deubiquitinase)
- TCF3 (transcription factor 3)
- NRAS (NRAS proto-oncogene, GTPase)
- MUTYH (mutY DNA glycosylase)
- FGFR3 (fibroblast growth factor receptor 3)
- PORCN (porcupine O-acyltransferase)
- ECM1 (extracellular matrix protein 1)
- PMS2 (PMS1 homolog 2, mismatch repair system component)
- COL7A1 (collagen type VII alpha 1 chain)
- KRT16 (keratin 16)
- TSC2 (TSC complex subunit 2)
- STK4 (serine/threonine kinase 4)
- ERCC4 (ERCC excision repair 4, endonuclease catalytic subunit)
- FGFR2 (fibroblast growth factor receptor 2)
- KRT17 (keratin 17)
- RET (ret proto-oncogene)
- BAP1 (BRCA1 associated deubiquitinase 1)
- SUFU (SUFU negative regulator of hedgehog signaling)
- OCA2 (OCA2 melanosomal transmembrane protein)
- TMC6 (transmembrane channel like 6)
- CHEK2 (checkpoint kinase 2)
- HPGD (15-hydroxyprostaglandin dehydrogenase)
- FCN3 (ficolin 3)
- SLCO2A1 (solute carrier organic anion transporter family member 2A1)
- SLC26A2 (solute carrier family 26 member 2)
- SMAD4 (SMAD family member 4)
- IDH1 (isocitrate dehydrogenase (NADP(+)) 1)
- CREBBP (CREB binding lysine acetyltransferase)
- ALAD (aminolevulinate dehydratase)
- MBTPS2 (membrane bound transcription factor peptidase, site 2)
- APC (APC regulator of Wnt signaling pathway)
- ENG (endoglin)

Gene list: neoplasm of the skin
Link: http://compbio.charite.de/hpoweb/showterm?id=HP:0008069
